Organism: Rattus norvegicus
Source: Alliance of Genome Resources disease annotations
Evidence codes: IEA electronic annotation

Associated genes (2):
- Thpol1 (thrombopoietin like 1): marker via orthology, IEA based on THPO (Hsa)
- H19 (H19 imprinted maternally expressed transcript): marker via orthology, IEA based on H19 (Hsa)

Disease: arteriosclerosis obliterans
Common occlusive arterial disease which is caused by ATHEROSCLEROSIS. It is characterized by lesions in the innermost layer (ARTERIAL INTIMA) of arteries including the AORTA and its branches to the extremities. Risk factors include smoking, HYPERLIPIDEMIA, and HYPERTENSION.
Identifier: DOID:5160
Parent terms: is a arteriosclerosis
